Transcription factor: Zfp595 (zinc finger protein 595)
Species: Mus musculus
Database: DoRothEA, low-confidence levels D and E
Confidence scale: A (highest, curated) to E (lowest, predicted from motifs or co-expression)

Confidence E, negative mode of regulation (470):
Acta2, Cope, Supt7l, Spint4, Ahcyl1, Pigf, H6pd, Rnf167, Ermap, Nek1, Cdk16, Spmip4, Tmod3, Fbxo43, Mrgpra2b, Elac1, Ampd3, Cntn3, Snrk, Mrgpra2a, Rmdn1, Hirip3, Prim1, Glt8d1, Bean1,
Aph1b, Timmdc1, Rsl1, Pik3r1, Pi4k2a, Apoe, Nfat5, Kif20b, Brwd1, Rsrc2, Stk40, Fcer1a, Fbxo17, Gramd1b, Scg3, Zik1, Fsd2, Parpbp, Mrgprb1, Ifit2, Syne1, Zfp180, Macf1, Tcf4, Arhgef6,
Zbtb14, Parp9, Arhgap39, Cacna1c, Mrpl54, Rcbtb2, Ccdc81, Cacna1d, Fcrlb, Nfxl1, Ndufb5, Iftap, Fpr-rs3, Prkcq, Cenph, Casp9, Fbxw11, Hexb, Fcer1g, Map2k4, Or2a51, Stpg3, Irag2, Prrc2b, Ddx19b,
Trim34a, Krt26, G6pd2, Lbhd1, Brsk1, Nyap2, Phf7, Ptpn4, Stk36, Gdf9, Asic3, Cops7b, Prrc2c, Tle3, Smn1, Snx16, Arih2, Or2a20, Rgs9, Abracl, Kcnj10, Lcmt2, Ush2a, Ppcs, Agmo,
Brip1, Tsc22d3, Hddc3, Ralgapa1, Phf3, Maea, Rbm43, Xrcc5, Zfp874b, Vps50, Lipa, Tpk1, Clrn1, Arhgef26, Ccdc77, Nxn, Crygb, Arhgef7, Grin2a, Ccdc186, G6pdx, Rbl2, Actr10, Lmcd1, Rergl,
Rabgap1l, Mrgprb2, Hfm1, Lancl2, Gng4, Gstz1, Apba3, Sox4, Zfp455, Mageb18, Ppfia2, Eri2, Plcd1, Ccl7, Nr2f1, Lrrc75b, Fcrl2, Fem1a, Zwint, Slc4a8, Mrgpra6, Heatr6, Zfp623, Cdnf, Deup1,
Tmem11, Mrps18b, Ddx39a, Klhl21, Glyatl3, Dmac2l, Cacna2d3, Simc1, Prr16, Zfp874a, Zfp287, Lyplal1, Mfrp, Meis2, Sytl2, Ino80, Synpo2, Ifne, Ddhd2, Zbtb21, Zscan12, Zfp182, Mvb12b, Hcrtr2, Cyp19a1,
Kdm4c, Zfp429, Akap7, Zdhhc3, Dhx32, Adk, Fbxo5, Rps3, Sorbs3, Sufu, Tal1, Slc4a5, Crp, Pfdn2, Arf3, Zfp58, Or10g9, Ndufb4, Dock4, D7Ertd443e, Eif3h, Ccdc15, Mrgpra1, Whrn, Anxa9,
Kcnj15, Pcgf2, Nlrc4, Kif22, Map10, Aknad1, Efcab11, Kcnj12, Rbbp8, Rnf112, Rcan3, Cimip1, Dsn1, Lias, Gpr34, Fhl1, Tnfsf13b, Kdm3b, Slain1, Or52j3, Orc3, Stk32c, Tas2r119, Slc44a3, Aoc1l2,
Klhl25, Lcp1, Sec23ip, Ro60, Thap11, Ksr1, Adgrb2, Or10g7, Anks4b, Cd40lg, Rims1, Pcdhgb4, Ubd, Rfc3, Abcc10, Tnfaip8l3, Pakap, Exoc5, Fpr-rs7, Ccny, Mrgprb8, Or2a57, Bltp1, Klhdc1, Mtif2,
Ehhadh, Sntg1, Zyx, Faiml, Mrgprx2, Or52w1, Map3k19, Mrgprx1, Asrgl1, Fpr-rs6, Ift70a2, Aoc1, Mid2, Enpp1, Slc26a4, Snrnp70, Aste1, Lonrf1, Gkap1, Cyp20a1, Cp, Mrgprb5, Slc71a2, Enox2, Cpt2,
Or1b1, Gal3st3, Fshr, Suclg1, Marcks, Fam135a, Asb18, Mrgprb4, Commd9, Sowahb, St7, Sgk1, Cdk11b, Myh11, Faap24, Gal3st1, Mmp19, Hyal2, Mcf2l, Ppef1, Plekhg5, Ampd2, Bsnd, Atxn2l, Fam107a,
Chac2, Or56a4, Nup37, Tle4, Faim, Mtus1, Trappc11, Fosl2, Slc4a7, Gng11, Kifc3, Tyrp1, Spta1, Chd3, Fancm, Rab2b, Gtf3c3, Fbxl19, Rev3l, Chd8, Pik3cb, Fosb, Cenpq, Rnft1, Fam120a,
Sox13, Pou6f2, Pja1, Ddx19a, Fpr-rs4, Gpr174, Lag3, Elovl5, Cmklr2, Or14j1, Yeats4, Micos10, Lrrc58, Nox4, Slco5a1, Exoc4, Tpr, Actrt3, Dock11, Msr1, Bst2, Cabyr, Armcx5, Scin, Nudcd1,
Msmp, Ldlrad4, Cep112, Aoc1l3, Has1, Pmm1, Zfp672, Ttc8, Marchf10, Decr1, Unc13c, Tatdn3, Pole, Dnaaf2, Rab27a, Fem1al, Ankrd13a, Ints14, Sardh, Ascc3, Zfp87, Snai1, Zkscan4, Mrpl46, Dhx9,
Aoc1l1, Zfyve1, Erc1, Impact, Jam3, Slc43a1, Tmco5a, Abhd3, Pfkm, Plekhb2, Or10g9b, Kcns3, Cmtm3, Mapk8ip2, Zkscan3, Kif11, 1700003E16Rik, Spdl1, Chrm1, Pls1, 4930579G24Rik, Ift70a1, Or56a5, Zfp85, Tram1l1,
Mrgprb3, Lipk, Mtmr1, Ppp1r3a, Zfp493, Zfp273, Mns1, Ccdc112, Nfkbid, Gtse1, Rab11fip1, Clip1, Mrgpra4, Ino80c, Garnl3, Hsfy2, Slc35a1, Cep295, Rcsd1, Wdr59, Tll1, Tmem17, Vsnl1, Sulf1, Ccnb1ip1,
Tmem132d, Rela, Runx2, Plpp6, Mrgpra3, Fryl, Ppp1r36, Rnf40, Zfp456, Xrcc2, Col5a2, Psd3, Ppp3r1, Snx27, Ccdc170, Tbc1d31, Cd2ap, Prdx1, Lrch4, Slc18b1, Ckap2, Slc14a1, Asb11, Zfp72, Clk1,
Mrgpra9, Pcdhga8, Rad51ap1, Trim34b, Zfp708, Or2a25, Hfe, Glo1, Cul4b, Fimp1, Aph1c, Hars2, Rgs12, Ldb2, Cbln2, Dck, Prkaca, Sft2d3, Gins1, Ift70b

Confidence E, positive mode of regulation (744):
Epc1, Sepsecs, 1110059E24Rik, Mob1b, Zfp280d, Ube3d, Npat, Wdr88, Tas2r120, Tssk4, Sfmbt2, E2f5, Lrrc39, Arhgap12, Zfp518a, Nmnat1, Atxn7, Rbm12b1, Rars2, Pum2, Fktn, Chordc1, Parp2, Pgap2, Nek3,
4833420G17Rik, Vps39, Fignl1, Gorab, S100pbp, Eed, Tmem212, Cnot6, Anapc1, Cdk6, Mtmr4, Bag3, Cog5, Cog7, Scai, Ccdc90b, Uvssa, Cox18, C330018D20Rik, Trim30d, Alkbh6, Slc25a40, Sgo2b, Lratd2, Zfp207,
Odr4, Dzank1, Atm, Sh3yl1, Rad18, Zxdc, Ccnt2, Srsf1, Mfsd8, Cpeb3, Nit2, Ttll4, Nemp1, Clec2e, Rfc5, Cep57l1, Ttc5, Pcbd2, Trim41, Osbpl9, Ttc34, Zfp334, Rad54b, Fam149b, Cep78,
Ints8, Dusp18, Bbs9, Prpf3, Gmppa, Spns1, Cep44, Uba5, Tet2, Zfp90, Clec2g, Gon4l, Rasa2, Tubgcp4, Mms22l, Ppwd1, Ccdc180, Ttc17, Polk, Cdca7, Exosc8, Rbm33, Ankrd44, Tmem65, BC048403,
3110040N11Rik, Elp1, Gatad1, Tbc1d19, Mak, Spdye4b, Slc10a7, Mosmo, Mtx3, Syne4, Emsy, Pag1, Anapc2, Rbm48, Tmem68, Crot, Pms1, Mtrf1, Lnpep, Rbm25, Gpr63, Pabir2, Pcid2, Cnot2, Rab28,
Dmap1, Mbd4, Pus10, Zfp711, Hnrnph1, Mettl3, Gpatch2, Timcc, Man2c1, Ptpdc1, Zglp1, Zmym6, Zdhhc13, Poc5, Pan3, Mtf2, Setdb1, Mitd1, Prickle4, Gigyf1, Stau1, Cmtr2, Stambpl1, Sh2d4a, Magohb,
Zfp606, Nrde2, Supt20, Ctdspl2, Atg2b, Tbc1d4, Tubgcp5, Zfp30, Mks1, Rufy3, Tctn1, Ccdc138, Rbm26, Kntc1, Aebp2, Mettl17, Mdm4, Commd4, Zranb2, Traf6, Nufip2, Chml, Slc39a10, Clec2i, Ptar1,
Rmi2, Dus4l, Zmym1, Akap11, Hps4, Tbl1xr1, Plekha8, Adam32, Rad51d, Cbx5, Dennd10, Phip, Cplane1, Neu3, Rasa1, Ddhd1, Vps36, Plag1, Mknk1, Wdfy2, Kcnip4, Hp1bp3, Hgsnat, Morc3, Tbc1d8b,
Mcm9, Mrps25, Mlh3, Ermard, Exosc10, Foxj3, Acbd7, Gtf2ird2, Secisbp2, Bcl2l15, Atf2, Abhd18, Trim38, Trappc6b, Add3, Hgd, Ldah, Zfy1, Mettl4, Afg2a, St7l, Commd10, Tmem260, Ogt, Numb,
Zfp146, Alms1, Slx4ip, C2cd3, Lin9, Ermardl2, N4bp2l2, Elmod2, Trim52, Zfp236, Orc4, Cpox, Bora, Tiam2, Zranb3, Tonsl, Exosc9, Ptcd3, Tyms, Ccnb1, Pigg, Tnks, Sapcd1, Fastkd3, Ints2,
Kctd13, Pter, Nfya, Stam2, Snhg4, Lrp6, Snapc3, Mss51, Jrkl, Suv39h1, Cfap54, Taf1a, Dtwd1, Mettl15, Napb, Cep57, Zfp326, Tet1, mt-Nd6, Myo5a, Ppil2, Zfp638, Smad5, Poli, Zfp248,
Snrnp48, Pank1, Ttc12, 2900092C05Rik, Rbm34, Garin1a, Iqcc, Rchy1, Pibf1, Arhgap19, G2e3, Ythdc2, Dnah1, Med6, Nlk, Cenpu, Zfp961, Pign, Osgepl1, Aldh5a1, Agk, Pafah2, Ccdc66, Gtpbp10, Nuf2,
Fnbp1l, Nudt3, Tmem62, Gen1, Zfp953, Bub3, Cog3, Sars2, Rapgef6, Polg2, Setdb2, Cep97, Zfp62, Fut10, Trim30a, Slc25a35, Qtgal, Wdr5b, Ccer2, Setd4, Slc35a5, Alg6, Pstk, Cep135, Trappc2,
Gnptab, Pnrc2, Rbm45, Vps52, Washc4, Tcerg1, Relch, Fus, Slc38a9, Dclre1c, Kcnmb3, Cenpk, Sppl2b, Clec2h, Rbm12b2, Ston2, Lats1, Sp3, Cd47, Spdye4a, Atr, Zfp457, Mtbp, Nktr, Atp10d,
Mphosph9, Map3k1, Sgo2a, Rabl2, Wdpcp, Tbc1d32, Slc38a6, Alg10, Fubp1, Slc35e3, Mbtd1, Smg7, Trim59, Ddx17, Fam111a, Pcbp1, Slc25a14, Avl9, Stil, Mettl25, Pex1, Pwwp2a, Rmi1, Ubn2, Mgme1,
Cct6b, Dmtf1, Gxylt1, Cep120, Katnbl1, Nr2c1, Ranbp17, Primpol, Rab27b, Tmem182, Dnajb14, Smc6, Chic1, Ints7, Zfp14, L2hgdh, Fgfbp3, Cept1, Zfp612, Eeig2, Cog6, Fancd2, Clcn3, Atxn3, Edrf1,
Dcaf17, Gopc, Rfx7, Usp46, Prr22, Nhlrc3, Fbxo48, Kin, Cep83, Ccdc39, Zc3h11d, Spef2, Adat1, Cep85l, Cep152, Ccsap, Bag4, Tasor, Glmn, Asah2, Mau2, Dpy19l3, Spice1, Mterf1b, Ints4,
Ncbp1, Serinc5, BC035947, Fam76b, Srd5a1, Dcp2, Prox2, Trmt13, Papolg, Mis18bp1, Zfy2, Ino80d, Kctd19, Hycc2, Nhlrc2, Tarbp1, Papola, Gins2, Henmt1, Dcaf8, Slf1, Zfp354b, Invs, Tmem170, Zdhhc20,
Fancl, Exoc1, Commd3, Zdhhc21, Tacc3, Slc37a4, Sanbr, Crlf3, Saxo2, Mapkapk5, Smim8, B3gat2, Fsd1l, Wrn, Cep290, Tmem19, Pask, Stox2, Stau2, Nol9, Fpgt, Gdap2, Tmem41b, Cpsf6, Rictor,
Nsd3, Rsph3b, Hmgn1, Nsun3, Tnrc6a, Zbtb33, Cep43, Fastkd1, Elk4, Ubp1, Zwilch, Bri3bp, Zdhhc6, Tmpo, Thnsl1, Med23, Denr, Slc33a1, Ark2n, Ccdc191, Dmtf1l, Pnn, Atxn7l2, Zfp397, Abi2,
Tyw5, Clec2d, Zfp148, Slc5a3, Pcnx4, Etf1, Zfp260, Unkl, Dhx36, Smg9, Tmem161b, Wdr11, Mdm2, Adat2, Xaf1, Paxbp1, Tnrc6b, Dpy19l4, 4930550C14Rik, Chka, Mtap, Atad2b, Zkscan6, Fancf, Zc3h8,
Cep162, Trim30c, Brd10, Lrig2, Gsap, Ccdc14, Bbs4, Snx13, Mre11a, Stx6, Anapc4, Hnrnpd, Spopl, Oga, Mipol1, 4930503L19Rik, Osgep, Trmt10b, Mterf1a, Phf6, Tdrd3, B4galnt2, Tmem79, Ermp1, Stx19,
Ndc1, Ccdc18, Rbl1, Ccdc57, Chd9, Fbxw8, Trim12c, Nudt6, Mindy2, Strada, Pgap3, Lyrm7, Tceanc2, Strn, Trappc13, Cd84, Srsf10, Rbm4, Lmln, Pcf11, Rpain, Fbxo4, Cenpc1, Rsph3a, Dlec1,
Tube1, Tas2r136, Skp2, Slc30a7, Fermt1, Arl6ip6, Setd6, Prr14l, Trim5, Rbm41, Taf1, Helb, Mettl6, Tent2, Ccdc30, Nxt2, Sgk3, Fam227b, BC055324, Psme3ip1, Atf7, Nsun6, Nrg4, Mppe1, Mthfsd,
Carnmt1, Pcyox1l, Gmnn, Zbtb41, Exosc3, Slc24a1, Smarcad1, Zfp738, Rfc4, Usp49, Angel2, Zfp956, Zfp420, Abcd3, Letmd1, Tubgcp3, Zmym2, Zbtb37, Cyp2r1, Hells, Prpf38a, Socs5, Trim66, Kif27, Resf1,
Fgfr1op2, Rcor3, Casp8ap2, Cmtm1, Zfp11, Paqr8, Sass6, Thada, Casd1, Creb1, Orc6, Slc12a6, Rnf170, Lpar6, Cstf3, Exog, Ercc5, Zcchc4, Taf1c, Tefm, Igip, Brox, Fam133b, Plk4, Cmc1,
Efhc1, Tmem69, Gprasp3, Hus1, C2cd5, Tpp2, Ubxn11, Otulin, Chd6, Ltb4r2, Pus7l, Bivm, Ttc13, Pde7a, Ccser1, Rwdd3, Fchsd1, Upf3b, Mysm1, Fbxl4, Tmem39a, Zfp839, Cntrl, Arfip1, Zkscan8,
Vill, Hnrnpa3, Cgas, Uba6, Gabpa, Xpnpep3, Atxn2, Ice2, Ppip5k2, Csnk1g3, Thoc1, Pdik1l, Pikfyve, Trim12a, Msantd2, 2310057M21Rik, Eme2, Marchf1, Nup43, Brd9, Aasdh, Msh5, Ttc14, Tbck, Erlin1,
Pkn2, Far1, Atad5, Zfp644, Vps8, Stx17, Dop1a, 5730455P16Rik, Tmem209, Prepl, Fam76a, Mon2, Rnf44, Fbxo22, Ikzf2, Carf, Epm2aip1, Zfp974, Topbp1, Wdr37, Angptl3, Tardbp, Guf1, Cbr4, Cdk5rap1,
Tph1, Pias2, Zdhhc17, Zfp69, Xpo4, Msh2, Hnrnpa2b1, Odf2l, Rfx3, Ercc6, Mxd3, Casp2, Spg7, Pigb, Zfp78, Rufy2, Fhip1b, Spdya, Dtwd2
